# PMC3573729-nl3042917 Si 005.xlsx-OWY Overlap With ANOVA-ORKIN CTCF CTCF

Organism: Homo sapiens
Source: Enrichr library Rummagene transcription factors
Set type: gene sets mined from supplementary tables of open-access papers
Resource: https://rummagene.com/

Genes (159):
TRAF3 FHOD1 TMED4 SDAD1 JPH4 TEAD2 DISC1 PLCB2 IMPA2 RBPMS EIF4E3 SLC6A9 SNX15 GCN1 SPZ1 CAPN11 ODF2 HDAC11 YPEL5 KLRG1 FCER1G TAF1C AGO2 VAMP1 MEIS1
TNFSF9 KIAA0319L CRTAP SLC25A37 ZBTB45 SYNE1 P4HB TRAF6 CORO1C RAD9A PYGL PADI2 CAMK2G LETMD1 CD160 APOBR HYAL2 TNFRSF9 RASGRP1 BRSK2 GDPD3 ZDHHC6 CIART PEX26 KCNN4
NPY1R MAP3K7CL SPATA20 GATAD2A KCNA2 WNT10A CCDC42 NCOA1 ECHDC3 TNFAIP2 NHERF1 HNRNPDL ATP1A1 MLKL FRMD6 HSP90AB3P CMTR1 CFAP410 TNK2 SLC44A3 EXT2 SLC2A1 RECQL5 LMO2 RAB27A
MYO1F RPS20 DGKZ ABT1 BAZ2A KHDRBS3 PNPLA1 BRI3 BUB1 ATP1A3 TMEM260 LRFN2 CPNE2 SDC1 BLOC1S3 SLC6A6 CD2 INTS1 IL20RA TMEM145 LOX LYZL4 TPR PIK3R5 WNT8A
TRERF1 MAP3K3 CDC25B WNK1 CEBPB COL23A1 RRS1 HSP90AB1 AP3S1 SFXN5 TPCN1 MAN2C1 CEBPA RAB24 TGFB1 SH3TC1 R3HCC1L RAVER2 PCBP2 CDKAL1 NDRG3 MLLT6 HSPA2 KCNN3 ZNF341
RAB11FIP4 DTWD2 NIP7 ARHGAP10 RUFY2 CDK5RAP3 ANK2 TRHDE ANKRD17 CYREN GAA ADPGK ACRBP SORBS1 PPM1F PRMT3 TTLL3 MRPL16 ACTB BORCS6 GPR135 CCDC106 RSAD1 UBE2R2 SCPEP1
SHCBP1 RAB32 HOXB8 TRIM58 TSGA13 TNNT2 OXA1L NOB1 PDRG1

Study: PMC3573729
